DEAD
Caenorhabditis elegans, WormEnrichr library Pfam Domains 2019

Set type: genes whose proteins contain a domain or belong to a family

Genes (19):
inf-1, glh-3, mog-1, glh-2, rde-12, glh-1, snrp-200, rha-1, laf-1, him-6, glh-4, ddx-15, rha-2, wrn-1, hel-1, mtr-4, cgh-1, ddx-35, polq-1
